microRNA set: positive regulation of B cell activation
Species: Homo sapiens
Database: miEAA, miRPathDB GO Biological process mature

microRNAs (14):
hsa-miR-145-5p, hsa-miR-184, hsa-miR-451a, hsa-miR-503-3p, hsa-miR-9-5p, hsa-miR-187-3p, hsa-miR-135a-5p, hsa-miR-503-5p, hsa-miR-223-3p, hsa-miR-95-3p, hsa-miR-21-5p, hsa-miR-146a-5p, hsa-miR-155-5p, hsa-miR-127-3p
